Organism: Macaca mulatta
Source: Gene Ontology annotations
Aspect: cellular component
Evidence codes: IBA biological aspect of ancestor; IEA electronic annotation

Genes annotated directly (3):
- APC (APC regulator of WNT signaling pathway): colocalizes with, IBA
- APC2 (APC regulator of WNT signaling pathway 2): colocalizes with, IBA; IEA
- ARHGAP18 (Rho GTPase activating protein 18): part of, IEA

Genes annotated directly: is active in, IBA | located in, IEA (4):
- CIMAP1D (CIMAP1 family member D)
- SNPH (syntaphilin)
- GTSE1 (G2 and S-phase expressed 1)
- CFAP96 (cilia and flagella associated protein 96)

Genes annotated directly: located in, IEA | is active in, IBA (5):
ENKD1, CLASP1, CLASP2, REEP2, GRAMD2B

Genes annotated directly: located in, IEA (15):
- HID1 (HID1 domain containing)
- TUBA4A (tubulin alpha 4a)
- TMEM214 (transmembrane protein 214)
- SRPRB (SRP receptor subunit beta)
- TPT1 (tumor protein, translationally-controlled 1)
- LOC710110 (tubulin alpha-1C chain)
- SPACA9 (sperm acrosome associated 9)
- CLMP (CXADR like membrane protein)
- FHDC1 (FH2 domain containing 1)
- SCTR (secretin receptor)
- SERP1 (stress associated endoplasmic reticulum protein 1)
- RAB3D (RAB3D, member RAS oncogene family)
- DYNLT1 (dynein light chain Tctex-type 1)
- BCL10 (BCL10 immune signaling adaptor)
- DCXR (dicarbonyl and L-xylulose reductase)

Genes annotated directly: is active in, IBA (10):
CIMAP1C DYNC1H1 MAPRE1 MAPRE2 REEP1 REEP3 REEP4 SYBU TOGARAM1 TOGARAM2

Genes annotated directly: colocalizes with, IEA (4):
BICD1, CYLD, MID1, MTUS2

Further genes annotated to more specific terms (55):
TEKT2, PACRG, DUSP21, PAFAH1B1, CCSAP, CFAP77, TEKT3, SAXO1, F7FQT4, EFCAB6, PIERCE2, LOC718515, KIF18B, NME7, FAM161A, SPMIP11, SPMIP6, TEKTIP1, CIMIP2A, MNS1, ENKUR, IFT70A, CFAP90, SPAG8, EFHC2,
MAP9, CFAP276, KIF9, EFHB, CFAP144, KIF18A, MAPRE3, CFAP126, CFAP52, SPMIP8, CIMIP2B, CFAP161, CFAP68, TEKT1, SPMIP10, MISP, NUMA1, CEP162, CFAP45, RIBC2, EFHC1, TEKT5, CFAP210, RIBC1, CFAP95,
SPMIP9, CFAP107, PIERCE1, CFAP20, CIMIP2C

GO term: cytoplasmic microtubule
Any microtubule in the cytoplasm of a cell.
Identifier: GO:0005881
Parent terms: is a microtubule; part of cytoplasm
Child terms with annotated genes: astral microtubule (10); axonemal microtubule (48); cortical microtubule (1)
